# Fibroblasts, Digit tip

Organism: Mus musculus
Source: singleCellBase
Tissue: Digit tip

Markers, PMID 32097654 (3):
- Msx1 (msh homeobox 1)
- Prrx1 (paired related homeobox 1)
- Vim (vimentin)

Papers: Cellular Heterogeneity and Lineage Restriction during Mouse Digit Tip Regeneration at Single-Cell Resolution
